# regulation of mitochondrial membrane potential

Organism: Mus musculus
Source: miEAA, miRPathDB GO Biological process mature

microRNAs (1):
- mmu-miR-16-5p
